Organism: Xenopus laevis
Source: Gene Ontology annotations
Aspect: molecular function
Evidence codes: IEA electronic annotation

Genes annotated directly (2):
- srd5a3.L (steroid 5 alpha-reductase 3 L homeolog): enables, IEA
- srd5a3.S (steroid 5 alpha-reductase 3 S homeolog): enables, IEA

GO term: polyprenol reductase activity
Catalysis of the reaction: NADP + a ditrans,polycis-dolichol = NADPH + H+ + a di-trans, poly-cis-polyprenol.
Identifier: GO:0102389
Parent terms: is a oxidoreductase activity, acting on the CH-CH group of donors, NAD or NADP as acceptor
